# LB2241-RCC

Organism: Homo sapiens
Source: Harmonizome dataset GDSC Cell Line Gene Expression Profiles
Set type: cell line
Association: gene-cell line associations by differential expression of gene across cell lines
Measurement: gene expression by microarray

High expression (128):
FABP3, PRKAG2, ACSL4, ACO1, ALDH1B1, PPP2R3A, TWSG1, GRHPR, MLLT3, CAPN11, MAP1LC3C, PLCB4, HAVCR1, UGT2B28, UXS1, KALRN, OGFRL1, NUS1P3, MICU1, GPD1, ADAMTSL3, UGT2A3, PTPRD, NFE2L2, PCBD1,
TBC1D12, IGBP1, HPD, STAT4, SHMT1, KCNJ16, CXCL6, CCN5, ANKRD2, HAUS6, DENND4C, TXNDC9, SLC4A4, CLDN16, TP53BP2, ZNF33B, KL, GFRA1, KCNIP1, GCC2, ADAP2, SLC17A1, DNAJB6, ENTPD3, STAT1,
BHMT2, DCBLD2, PDZK1IP1, CRISPLD2, PLEKHA2, RIC8B, CNTN6, GPN1, ARL2BP, PTGDS, CLTA, ZNF277, FSTL3, CLDN1, VLDLR, SLC35F5, CDKN1C, CHRDL1, STK32B, HNF1B, EEA1, FXYD2, RBPMS, SLC19A3, RRAGA,
PTGIS, SLC1A1, PLA2G15, VCAM1, NABP1, FGF2, PLOD2, ALDH18A1, STOML2, THBS3, KLHL4, VPS41, GLRX3, KCNJ8, HYAL1, GYG1, MGMT, AKR1B1, JCAD, SULT1C2, SIRPB1, RBKS, SPON2, RAPGEF3, SLC17A3,
SSPN, NR2F2, AGFG1, PDE6D, PRRG1, BET1, CCSER2, ACSL1, P3H2, QPRT, PUDP, RIPK2, AQP1, HPN, TYROBP, NPR2, NHEJ1, ABCC9, PAX8, HGFAC, HIF1A, MATN2, CSF2RA, DAPK3, TRPC4AP,
GALNT14, CUL2, PECR

Low expression (242):
RABAC1, DPF2, ZNF335, ACYP1, TRAF2, POLA2, ZNF266, NUMA1, SLC6A6, KCNS1, SLC10A1, CCNE2, ITGBL1, CASP5, BACH2, SRA1, TMEM94, PHF7, RANBP9, ZNF76, MRPL20, CEP152, MTA2, RALGPS1, HBE1,
TENT5A, FYN, ZNF44, KHDRBS2, FYB1, LGR5, TSPAN2, PACSIN3, RAB1B, MPZL2, WHR1, OR10H1, CMKLR2, ADGRE2, ADGRB1, AGO3, NFYC, GAPVD1, ARHGAP26, SH3PXD2A, PCDHB8, PTDSS2, SLC6A9, CD96, BRD2,
ILKAP, CDA, SNX15, APLNR, ZBTB17, MUS81, ZNF83, CLDN5, NMUR1, PART1, ZBTB43, PTHLH, KDM6B, KCNK10, TAS2R14, NEUROG1, DGCR5, TMPRSS2, CCDC33, GLRA1, NCAPH2, PBOV1, MAN1C1, RGS1, SLC27A5,
GUCY1A2, PPP6C, F13B, WNT4, SORBS2, NSD1, RRP1, SLC22A13, PTPRCAP, TOE1, NUP160, PHF1, GUCY2C, RAB30, SNTG1, TOP3A, NADK, UPF1, PRKAA2, TNNI1, ADRB3, AKR1D1, GFOD1, ARPC5L, HBBP1,
UCP3, TRIM27, LGALS7, TTLL7, LZTR1, P2RY1, TMX2, TAF11, TSPYL2, SLC22A11, COMP, POLR2A, ZFP30, MTRF1L, CABIN1, KLHL11, POSTN, ADGRV1, TENM2, ALDH3A1, PCNT, OPRD1, SKIC2, HYAL4, YTHDF1,
SNRPA1, ADH1A, FANCE, MECP2, TAF1C, ADCY8, POLG, ICAM5, FAN1, TP53I11, ASB6, MYBL2, MYCBP2, KRT35, PRF1, PLA2G2F, NR2F1, LRFN4, MYOZ2, CHRM5, PCGF3, TYW2, TAS2R7, KDM6A, TMEM87A,
EFNA5, MMRN1, TNPO2, PIK3C2G, CD247, NCAM2, ASIC3, ZSCAN2, CHRND, BRDT, ELOA, CHST2, AURKC, DGCR2, IFNA8, GMNN, SRRT, MUC5AC, FOXJ3, FDPS, HCAR3, SEC14L3, BANK1, BLM, ALG8,
CD1C, BAG6, TDRD12, MCM3AP, PDCL, TOP1, MADD, RFPL1, BMPER, ODF1, NOX3, GPR137, PHKG2, SELE, TDG, GOLGA1, ORM1, ZC3H7B, SOS1, INE1, RBM14, ZNF592, GJB3, TWIST1, CENPU,
FEN1, CDKN2A, PRRX1, ATP6V0B, CLK1, COL4A6, NPVF, DDX24, PI4KA, CYP2D6, ZNF137P, LECT2, ZBTB7B, HRG, H2AZ1, PRSS3, ANO1, TIMP4, GAS1, DGCR8, AGER, IRX4, CHAF1A, EXOSC10, CLCN6,
ZNF701, GLRX5, NUDT11, POLDIP3, ORC6, TIMM8B, RAF1, PAF1, CEACAM5, FKBP2, SOAT2, CEMIP, BTG4, TLE6, TTF2, AMBN, UGT2B17
